Set: 19171046-tableS1a
Species: Homo sapiens
Database: Harmonizome dataset GeneSigDB Published Gene Signatures
Study: PMID:19171046
Link: http://genesigdb.org/genesigdb/signaturedetail.jsp?signatureId=19171046-tableS1a
Set type: PubMedID
Association: gene-PubMedID associations by PubMedID of publication reporting gene signature
Measurement: association by data aggregation

Genes (80):
- EDF1 (endothelial differentiation related factor 1)
- MACF1 (microtubule actin crosslinking factor 1)
- FKBP3 (FKBP prolyl isomerase 3)
- MASP2 (MBL associated serine protease 2)
- SMO (smoothened, frizzled class receptor)
- CYP3A7 (cytochrome P450 family 3 subfamily A member 7)
- RPS27A (ribosomal protein S27a)
- SRP9 (signal recognition particle 9)
- EEIG2 (EEIG family member 2)
- FLNA (filamin A)
- ZMYM4 (zinc finger MYM-type containing 4)
- CTSF (cathepsin F)
- GABRE (gamma-aminobutyric acid type A receptor subunit epsilon)
- LYPLA1 (lysophospholipase 1)
- CKB (creatine kinase B)
- TXNL4A (thioredoxin like 4A)
- SH3BGR (SH3 domain binding glutamate rich protein)
- RO60 (Ro60, Y RNA binding protein)
- MET (MET proto-oncogene, receptor tyrosine kinase)
- RBIS (ribosomal biogenesis factor)
- SOBP (sine oculis binding protein homolog)
- RPS5 (ribosomal protein S5)
- AMBP (alpha-1-microglobulin/bikunin precursor)
- PRP4K (pre-mRNA processing factor kinase PRP4K)
- RPL28 (ribosomal protein L28)
- RPL19 (ribosomal protein L19)
- AKR1C1 (aldo-keto reductase family 1 member C1)
- LMAN1 (lectin, mannose binding 1)
- EPS8 (EGFR pathway substrate 8, signaling adaptor)
- RPS11 (ribosomal protein S11)
- GPC3 (glypican 3)
- PLA2G4B (phospholipase A2 group IVB)
- AKR1C3 (aldo-keto reductase family 1 member C3)
- RPL39 (ribosomal protein L39)
- DACH1 (dachshund family transcription factor 1)
- GAREM1 (GRB2 associated regulator of MAPK1 subtype 1)
- GRIN2C (glutamate ionotropic receptor NMDA type subunit 2C)
- VXN (vexin)
- UNC119 (unc-119 lipid binding chaperone)
- CT47A5 (cancer/testis antigen family 47 member A5)
- CDH12 (cadherin 12)
- ATP5IF1 (ATP synthase inhibitory factor subunit 1)
- SPP2 (secreted phosphoprotein 2)
- ID2 (inhibitor of DNA binding 2)
- HNRNPH2 (heterogeneous nuclear ribonucleoprotein H2)
- RPS20 (ribosomal protein S20)
- PROSER1 (proline and serine rich 1)
- EEF1A1 (eukaryotic translation elongation factor 1 alpha 1)
- REEP5 (receptor accessory protein 5)
- IQSEC3 (IQ motif and Sec7 domain ArfGEF 3)
- NUCKS1 (nuclear casein kinase and cyclin dependent kinase substrate 1)
- AKR1B10 (aldo-keto reductase family 1 member B10)
- COL4A1 (collagen type IV alpha 1 chain)
- SPINK1 (serine peptidase inhibitor Kazal type 1)
- HAPSTR1 (HUWE1 associated protein modifying stress responses)
- ZNF83 (zinc finger protein 83)
- SUMO1 (small ubiquitin like modifier 1)
- RPL23 (ribosomal protein L23)
- TM4SF1 (transmembrane 4 L six family member 1)
- DTNB (dystrobrevin beta)
- POLD4 (DNA polymerase delta 4, accessory subunit)
- ZNF532 (zinc finger protein 532)
- MAT2A (methionine adenosyltransferase 2A)
- MIF (macrophage migration inhibitory factor)
- H2AZ2 (H2A.Z variant histone 2)
- RPL10A (ribosomal protein L10a)
- GSTO1 (glutathione S-transferase omega 1)
- MYH11 (myosin heavy chain 11)
- RPL8 (ribosomal protein L8)
- RPL32 (ribosomal protein L32)
- HMGN2 (high mobility group nucleosomal binding domain 2)
- COX8A (cytochrome c oxidase subunit 8A)
- TAF10 (TATA-box binding protein associated factor 10)
- IGFBP1 (insulin like growth factor binding protein 1)
- ZFYVE1 (zinc finger FYVE-type containing 1)
- MCM7 (minichromosome maintenance complex component 7)
- PTPRJ (protein tyrosine phosphatase receptor type J)
- SERPINA1 (serpin family A member 1)
- CALU (calumenin)
- PRKAB2 (protein kinase AMP-activated non-catalytic subunit beta 2)
